Gene list: actin binding (GO:0003779)
Species: Caenorhabditis elegans
Database: WormEnrichr library GO Molecular Function AutoRIF Predicted zscore
Set type: genes predicted for the term from their co-expression with genes already linked to it

Genes (200):
acy-3, aex-3, afd-1, ajm-1, alg-1, apa-2, apl-1, atgp-1, B0198.3, bam-2, bicd-1, blmp-1, bug-1, C02B10.3, C06B8.7, C11E4.6, C34F6.10, cbp-1, cdh-1, cdh-3, cdh-5, cdh-9, cfi-1, che-3, chts-1,
clc-8, clec-78, col-76, col-99, crb-1, cst-2, ctbp-1, daf-19, ddr-1, ddr-2, deb-1, dep-1, dex-1, dip-2, dlg-1, dnbp-1, dre-1, dys-1, egl-10, egl-15, egl-19, egl-30, egl-44, emb-9, ephx-1,
eps-8, exc-5, exc-7, F07C6.4, F10G8.8, F11D5.1, F14B8.5, F21C10.7, F25F8.1, F26F12.3, F32B5.7, F42C5.9, F43B10.1, F54D1.6, fdgt-1, fhod-1, fln-2, fmi-1, fmil-1, frm-3, frm-5.1, frm-7, gck-4, gei-1, gfrl-1,
gid-2, gldi-9, gogo-1, gpb-1, grdn-1, grh-1, H11E01.3, hbl-1, hda-4, hif-1, hlb-1, hum-4, hum-6, igcm-1, inx-1, jac-1, jmjd-3.1, jph-1, K09F5.6, kin-2, kin-29, klc-2, ldb-1, let-2, let-526,
let-805, lim-8, lin-14, lin-17, lin-59, lrch-1, madd-2, magi-1, max-1, mig-10, mig-38, mig-39, mig-6, miz-1, mpz-1, mrp-1, myrf-2, nab-1, ncam-1, nhr-3, nlr-1, osg-1, par-1, pat-2, pat-4,
plc-1, plx-1, plx-2, pry-1, ptp-1, ptp-3, R03H10.2, rbc-1, rga-9, rgl-1, rig-1, rig-3, rpm-1, rrc-1, rsf-1, scd-1, set-19, shn-1, slo-1, sma-9, sorb-1, spc-1, spv-1, sup-37, syd-1,
syd-2, syg-1, syg-2, T04B8.5, T23F2.2, T28D6.4, tag-278, tax-6, ten-1, tln-1, tmc-2, tmem-24, tns-1, toca-1, toe-4, tpa-1, tsp-14, ttx-1, ttyh-1, tub-2, uig-1, unc-112, unc-16, unc-33, unc-36,
unc-44, unc-51, unc-52, unc-53, unc-68, unc-70, unc-73, unc-82, unc-83, vab-10, vab-19, W01C8.5, W03G11.4, W06H8.6, wdfy-3, wdr-62, Y39G10AR.11, Y43F8C.3, Y64G10A.7, Y75B8A.6, zag-1, zfh-2, zfp-1, ZK287.1, zoo-1
